Organism: Caenorhabditis elegans
Source: WormBase anatomy annotations (part 1 of 2)
Further genes annotated only to more specific terms: 6937

Genes expressed here (62):
- octr-1 (G-protein coupled receptors family 1 profile domain-containing protein): enriched, WBPaper00060661 | partial, WBPaper00031303
- daf-28 (uncharacterized protein): WBPaper00042184 | enriched, WBPaper00060661 | partial, WBPaper00060458
- osm-5 (Intraflagellar transport protein 88 homolog): WBPaper00004715; WBPaper00041177 | enriched, WBPaper00060661
- gnrr-6 (G-protein coupled receptors family 1 profile domain-containing protein): partial, WBPaper00059841
- grld-1 (RRM domain-containing protein): WBPaper00037743
- nhr-62 (NR LBD domain-containing protein;Nuclear hormone receptor family member nhr-62): WBPaper00044037 | enriched, WBPaper00060661
- mbr-1 (Mblk-1-related factor 1): WBPaper00026753
- numr-1 (PB1 domain-containing protein): partial, WBPaper00036303
- clhm-1 (Calcium homeostasis modulator protein): WBPaper00043972 | enriched, WBPaper00060661
- top-1 (DNA topoisomerase 1): WBPaper00040927
- frm-2 (Moesin/ezrin/radixin homolog 1): WBPaper00056081 | enriched, WBPaper00060661
- jamp-1 (JNK1/MAPK8-associated membrane protein homolog): partial, WBPaper00044287
- mir-1022 (ncRNA): partial, WBPaper00053778
- cah-1 (Alpha-carbonic anhydrase domain-containing protein;Putative carbonic anhydrase-like protein 1): WBPaper00038260 | enriched, WBPaper00060661
- cst-1 (Serine/threonine-protein kinase cst-1 37kDa subunit): enriched, WBPaper00060661 | partial, WBPaper00027662
- mapk-15 (Mitogen-activated protein kinase 15): WBPaper00054684 | enriched, WBPaper00060661
- ceph-41 (Rhodanese domain-containing protein): WBPaper00061454 | enriched, WBPaper00060661
- tor-2 (Torsin): partial, WBPaper00025083
- twk-4 (Potassium channel domain-containing protein): partial, WBPaper00004644
- kal-1 (WAP-type 'four-disulfide core): WBPaper00005138 | partial, WBPaper00005236
- ins-18 (INSulin related): WBPaper00042184; WBPaper00045044 | enriched, WBPaper00060661
- rib-1 (Exostosin-1 homolog): WBPaper00050624
- nmgp-1 (Neuronal Membrane GlycoProtein): WBPaper00062210 | enriched, WBPaper00060661
- cnb-1 (EF-hand domain-containing protein;Protein phosphatase 2B regulatory subunit cnb-1): WBPaper00038444 | enriched, WBPaper00060661
- nhr-239 (Nuclear receptor domain-containing protein): uncertain, WBPaper00041200
- dyn-1 (Dynamin): enriched, WBPaper00060661 | partial, WBPaper00002892
- ceh-60 (Homeobox protein ceh-60): WBPaper00056550
- pezo-1 (Piezo-type mechanosensitive ion channel component 1): WBPaper00062438
- ZC506.1 (alpha-1,2-Mannosidase): WBPaper00062528
- gar-2 (G-protein coupled receptors family 1 profile domain-containing protein;Muscarinic acetylcholine receptor gar-2): enriched, WBPaper00060661 | partial, WBPaper00004388
- kqt-2 (Ion transport domain-containing protein): WBPaper00056217
- aakg-5 (CBS domain-containing protein): WBPaper00044832
- tsp-14 (Tetraspanin-14): WBPaper00062426
- shl-1 (BTB domain-containing protein): enriched, WBPaper00060661 | partial, WBPaper00028359
- nhr-22 (Nuclear hormone receptor family member nhr-22): WBPaper00006194
- srw-145 (G-protein coupled receptors family 1 profile domain-containing protein): partial, WBPaper00053510
- ocr-2 (Ion transport domain-containing protein): enriched, WBPaper00060661 | partial, WBPaper00028739
- pkc-2 (Protein kinase C;Protein kinase C-like 2): WBPaper00002733 | enriched, WBPaper00060661
- daf-19 (RFX-like transcription factor daf-19): WBPaper00003977 | enriched, WBPaper00060661
- ins-1 (Insulin-like peptide INSL5): WBPaper00042184; WBPaper00045044 | enriched, WBPaper00060661
- lnp-1 (Endoplasmic reticulum junction formation protein lunapark;Endoplasmic reticulum junction formation protein lunapark-1): partial, WBPaper00031526
- unc-76 (MitMem_reg domain-containing protein;UNC-76): WBPaper00002751 | enriched, WBPaper00060661
- irk-3 (IRK_C domain-containing protein;Inward rectifier potassium channel C-terminal domain-containing protein): WBPaper00040701 | enriched, WBPaper00060661
- shk-1 (Potassium voltage-gated channel protein shk-1): WBPaper00038444 | enriched, WBPaper00060661 | partial, WBPaper00028359
- sri-39 (Serpentine Receptor, class I): enriched, WBPaper00060661 | partial, WBPaper00053510
- fmi-1 (Cadherin EGF LAG seven-pass G-type receptor fmi-1): WBPaper00037648 | enriched, WBPaper00060661
- grdn-1 (Girdin homolog): WBPaper00050122 | enriched, WBPaper00060661
- daf-25 (Dauer abnormal formation protein 25): enriched, WBPaper00060661 | partial, WBPaper00037841
- srv-5 (Serpentine receptor class gamma): partial, WBPaper00053510
- F18H3.1 (SPRY domain-containing protein 7): enriched, WBPaper00060661 | partial, WBPaper00044287
- osta-1 (Organic solute transporter alpha-like protein 1): WBPaper00042256 | enriched, WBPaper00060661
- nhr-66 (Nuclear hormone receptor family member nhr-66): partial, WBPaper00060702
- C10C6.7 (uncharacterized protein): partial, WBPaper00049336
- kgb-1 (GLH-binding kinase 1): WBPaper00055168; WBPaper00055423 | enriched, WBPaper00060661 | partial, WBPaper00046151
- sra-10 (Serpentine receptor class alpha-10): partial, WBPaper00002314
- egl-36 (Potassium voltage-gated channel protein egl-36): WBPaper00002849 | partial, WBPaper00060981
- asna-1 (ATPase asna-1): enriched, WBPaper00060661 | partial, WBPaper00029101
- srv-8 (Serpentine Receptor, class V): partial, WBPaper00053510
- grk-2 (G protein-coupled receptor kinase 2): enriched, WBPaper00060661 | partial, WBPaper00013467
- sdn-1 (Syndecan;putative syndecan): WBPaper00026825 | enriched, WBPaper00060661
- smf-1 (NRAMP-like transporter smf-1): partial, WBPaper00035485
- numr-2 (PB1 domain-containing protein): partial, WBPaper00036303

Genes expressed here: WBPaper00041177 | enriched, WBPaper00060661 (35):
dyf-13 bbs-8 nhr-44 nphp-1 mks-3 che-11 gasr-8 dyf-5 dyf-2 mksr-2 mks-1 osm-6 xbx-1 nhr-4 dyf-3 dyf-11 osm-1 bbs-1 xbx-5 bbs-5 ift-139 mksr-1 xbx-9 ift-20 nphp-4
che-13 che-2 xbx-6 xbx-4 asic-2 osm-12 xbx-3 bbs-2 nhr-258 tub-1

Genes expressed here: WBPaper00041177 (5):
- nhr-194 (pseudo)
- nhr-219 (Nuclear Hormone Receptor family)
- nud-1 (Nuclear migration protein nudC)
- odr-4 (Odorant response abnormal protein 4)
- pes-1 (Forkhead box protein pes-1)

Genes expressed here: WBPaper00042184 | enriched, WBPaper00060661 (10):
- ins-3 (putative insulin-like peptide beta-type 3)
- ins-30 (INSulin related)
- ins-36 (INSulin related)
- ins-14 (INSulin related)
- ins-22 (putative insulin-like peptide alpha-type 2)
- ins-9 (INSulin related)
- ins-4 (putative insulin-like peptide beta-type 1)
- ins-29 (INSulin related)
- ins-5 (Putative insulin-like peptide beta-type 6)
- ins-32 (INSulin related)

Genes expressed here: WBPaper00042184 (12):
- ins-11 (B-chain-like peptide)
- ins-12 (INSulin related)
- ins-13 (INSulin related)
- ins-16 (INSulin related)
- ins-20 (INSulin related)
- ins-21 (putative insulin-like peptide alpha-type 1)
- ins-23 (putative insulin-like peptide alpha-type 3)
- ins-35 (INSulin related)
- ins-38 (pseudo)
- ins-39 (INSulin related)
- ins-7 (Insulin-like peptide 7;putative insulin-like peptide beta-type 4)
- ins-8 (INSulin related)

Genes expressed here: enriched, WBPaper00060661 (4379):
flp-6, F30F8.5, 21ur-8006, K01A12.3, flp-22, Y49E10.25, flp-34, F21C10.4, C43H6.6, F20D6.2, T07G12.8, aex-1, gid-7, shpk-1, ccd-5, C44B11.1, C30C11.7, F44E2.4, F56D12.11, sek-3, T06A1.6, F09A5.3, cest-26, glb-23, F45E1.1,
sru-32, cil-7, rab-37, gnrr-2, tag-294, igcm-2, nlp-68, C04A11.5, efr-3, klp-7, glb-2, kcnl-2, ZK792.7, acr-24, nlp-50, D1025.1, F19D8.2, vha-8, ZK863.1, C44H9.5, ubc-25, cpg-19, ZC239.6, R05D7.1, C16H3.3,
hecd-1, nlf-1, vha-2, C33E10.4, col-97, dpy-22, C26B9.1, linc-128, F57G12.3, rig-1, C14A11.6, unc-116, ckk-1, byn-1, nnt-1, F28E10.9, C35C5.10, trak-1, daf-12, fmil-1, mbl-1, B0205.13, zig-3, npr-4, acr-18,
D2063.1, Y71A12B.12, lsy-12, immp-1, mdl-1, 21ur-2380, dpy-7, nca-2, maf-1, bra-1, W09H1.1, Y57G11C.21, frpr-19, ZK675.6, F16A11.5, unc-83, acox-1.5, tag-273, T25B6.5, F45E1.5, glb-8, R09E10.1, acr-15, Y41D4B.1, F53B1.3,
W06A7.12, emre-1, attf-5, gphr-2, unc-31, T12D8.12, C17H11.6, srw-86, W06H8.5, mec-1, Y37B11A.3, mtre-1, srab-26, npr-30, fbxa-96, lgc-42, F28H1.1, plx-2, pptr-1, bigr-1, Y71H2AL.2, F58A6.2, unc-41, sid-5, jip-1,
nhr-15, F40F11.6, F54G2.1, Y69A2AR.23, K10C3.4, ZK180.5, T10G3.8, hosl-1, T22B2.5, fkh-7, C33D9.5, K10D6.4, pqn-39, col-121, nlp-61, dpy-14, nlp-56, C30C11.11, C14E2.7, M03F4.6, nep-21, mig-13, T28F3.5, R04E5.7, nhr-92,
gegf-1, K04A8.19, ift-81, phf-33, dbd-8, W09C5.1, madf-4, kap-1, D1022.2, nssp-14, C54G6.2, ppk-2, C10G11.15, pcrg-1, kcnl-4, 21ur-12529, qui-1, pgp-7, C14A11.2, T13C2.7, magu-2, lhpp-1, his-41, ZK287.1, nphp-2,
F02C12.3, F13B12.3, 21ur-13033, F47B3.4, fbxa-153, B0457.6, ubc-23, glam-5, F45D3.2, ben-1, twk-5, nlp-41, Y46E12BL.9, bicd-1, nep-2, Y65B4BL.1, lgg-1, Y105C5A.14, moc-2, F16C3.4, H09F14.1, nhr-186, Y47G6A.7, E03A3.11, elmd-1,
C06A6.7, F11H8.7, srx-56, nhr-32, unc-77, F12F3.8, C04C3.6, npr-36, K11H12.9, R10E11.5, unc-53, F48E8.3, ZK355.2, T01H3.6, cct-3, jkk-1, sgca-1, rhgf-3, mab-21, frm-3, R148.5, F43G6.4, T02C1.2, F07H5.4, ivns-1,
aakg-1, akt-2, K04C1.3, nlp-88, dhsl-4, snt-6, tag-272, srg-29, srpr-1.2, nhr-142, sym-3, affl-2, sol-2, C05C9.2, clec-157, C05C9.3, H28G03.3, srbc-11, ins-25, nhr-187, F09E10.7, dpy-8, fbxa-49, Y49G5B.1, F48A9.2,
srx-126, srr-4, F45H10.5, C06E2.1, phf-32, nssp-6, C16E9.16, M05B5.3, C34B4.3, T05H4.3, soc-3, C53C7.5, apt-9, gck-3, eif-3.G, C23H4.8, acl-13, par-1, C39B10.5, F38B2.2, BE10.5, Y76F7A.5, R07D5.5, T24E12.3, trp-1,
Y17D7C.9, K02G10.15, srx-79, M02B7.7, B0034.12, K03C7.5, bcc-1, F53F10.1, obr-3, wdr-62, B0198.3, W09G12.8, iglr-1, irg-2, T08B2.4, nhr-263, dhhc-4, mec-8, F15G9.5, B0348.9, H06I04.5, toca-1, scm-1, T02E9.11, R05G9.5,
dct-15, T24A6.7, F31E3.2, daf-3, R01E6.7, B0034.14, tln-1, agmo-1, nssp-64, Y50D4B.1, W07E11.1, baf-1, jmjd-3.1, nlp-80, fbxc-57, F58G1.7, C18B2.2, pifk-1A, F44E5.14, F54C9.7, C34D1.4, unc-46, 21ur-12286, F27C1.11, grd-2,
nex-1, nlr-1, srm-5, cyc-2.1, cap-1, C14B4.2, gly-12, glr-6, T25C12.6, rgs-2, nhr-281, exc-5, Y41C4A.12, linc-29, B0034.4, F40H3.1, C48A7.10, T21C9.11, twk-39, lin-1, pitr-1, C24A3.2, lin-59, ZC443.4, lfe-2,
gpa-6, C05E11.3, nssp-88, R11D1.2, Y48G8AL.15, ZK867.12, ubc-19, kin-29, F40H3.12, trpp-1, F44F4.3, atg-2, par-5, npr-39, 21ur-10444, npr-27, tyra-2, 21ur-12990, DC2.5, F56F10.2, R06C1.4, skr-1, F56D2.8, str-252, srab-14,
Y75B8A.44, dhc-3, str-31, Y71F9AR.2, sid-3, F27E5.7, nhr-59, D1005.2, C03H5.7, Y48C3A.5, irk-2, F55E10.1, T05B9.2, tir-1, K09A11.1, mig-6, C46C11.3, C16B8.5, Y25C1A.13, lhfp-4, E03H12.5, nlg-1, sue-1, 21ur-11466, itsn-1,
pab-2, F13B9.2, str-183, rga-6, E01H11.6, sto-1, myrf-2, flwr-1, anc-1, srm-6, W02H3.3, gcy-9, F09C8.2, sax-7, ehs-1, trp-2, F13G11.144, F10G8.10, unc-1, H01G02.3, F17E5.2, F42A9.9, gst-40, ZK813.5, Y73C8C.4,
F31E3.6, C48E7.6, lact-5, aqp-2, T28F3.7, C03D6.1, egrh-1, gpa-3, nex-4, ZK1073.2, spe-4, Y9C9A.5, sor-3, romo-1, nssp-76, Y22F5A.10, pks-1, F53H2.1, clc-6, srx-111, pghm-1, R09D1.12, C30E1.9, ndrr-2, hda-4,
marc-5, his-35, F46F11.7, atat-2, nhr-209, sdc-3, unc-80, snf-12, slc-17.1, F40H3.3, ZK909.3, arrd-4, K07H8.12, Y54E5A.8, ssr-2, gsk-3, F36G3.3, H01M10.2, ncx-5, baz-2, dgk-1, F38H4.3, atg-16.2, srsx-30, poml-1,
C32D5.7, daf-14, amdh-1, T28H10.2, ZC581.9, gtr-1, nhr-71, Y116F11A.1, F23C8.13, tyr-6, F13A2.9, his-37, kin-1, sdc-2, qdpr-1, sem-5, C25B8.8, clec-229, T22E5.6, nhr-47, C54D2.16, Y43F8B.18, npr-1, R10E12.4, inx-18,
C41G11.9, F22F1.3, R05H10.1, flp-24, nab-1, C26B9.3, hgo-1, F43G6.8, pqn-65, nhr-198, flp-19, tos-1, srd-53, sesn-1, T06F4.5, srlf-31, nhr-3, dlg-1, B0034.15, T01G6.1, T23D8.3, Y77E11A.12, mir-5548, lgc-20, nape-1,
cap-2, M01G12.7, del-4, Y62H9A.9, Y43E12A.7, Y34D9A.8, M117.4, F26A3.1, npr-3, mfb-1, pde-4, C33E10.3, ZC239.5, C56G3.2, lge-1, cul-6, linc-115, T03F7.7, tat-6, egl-9, sec-16A.2, F09D5.1, col-34, snt-3, F40F12.8,
nlp-10, ZC513.7, F59B8.1, C40H5.2, her-1, F58H1.7, F16B4.2, gskl-1, rpl-7, clp-7, epn-1, dlc-6, ZC190.4, T10G3.1, ZK402.3, abt-2, C05B5.17, C30C11.10, B0563.7, C25F9.11, M04D8.4, F46C5.2, F40B5.2, nssp-35, Y48G1BM.6,
C30C11.13, nlp-9, T27A10.2, chc-1, F10C2.3, F40H3.8, nhr-170, tppp-1, clec-90, apl-1, Y54G11A.1, F58F9.11, AH10.10, C56G3.3, egl-26, islo-1, zig-1, Y62H9A.11, col-173, ceh-88, cor-1, T07E3.4, R12H7.4, F21D9.6, W02B8.1,
atf-4, T06F4.1, atf-7, T03G6.1, trx-4, B0034.5, F26D2.3, unc-58, C55A6.6, asic-1, F53B1.8, C09G1.4, T22E5.14, F46C8.8, Y32G9B.1, gsa-1, E01H11.t1, ccb-1, dmd-3, ncs-1, ace-3, Y53F4B.14, F40H3.16, mnk-1, kin-14,
B0350.69, dpy-2, ZC412.15, mfsd-11, pan-1, zig-10, chs-2, Y73F8A.5, str-169, fbxl-5, dbd-2, kbp-2, dop-2, soem-1, nmr-1, malt-1, C31H2.3, C25F9.14, sdz-21, C18B12.11, best-23, T04F8.3, tbb-2, fbxa-137, C54E4.5,
C44F1.1, T25B6.4, osm-9, F35H8.2, npr-23, scrm-1, C06E7.2, gst-3, pals-22, elc-2, T06G6.4, C10G8.8, C36E6.2, ric-4, Y97E10AR.1, K07A1.20, M6.4, C18D11.1, C09D8.11, ZK675.4, F02E11.7, arrd-22, C09F5.1, coh-1, cha-1,
nlp-46, linc-35, cpn-2, T11B7.1, T04B8.5, F20G2.2, T14B4.8, lite-1, fbxa-136, acy-2, C46H3.2, ZK154.6, zip-9, mec-2, R07G3.10, arrd-20, T19C4.5, fbxa-13, glb-1, tbb-4, ZK721.3, spc-1, gcy-32, fis-2, F37B12.1,
mec-17, gpx-2, T13A10.2, nhr-115, W02H3.1, 21ur-696, dlk-1, C10E2.2, F52D10.4, txdc-9, F37A4.10, F14B4.1, nas-28, F10E9.1, Y9C12A.1, cat-2, gnrr-4, pab-1, nhr-87, H01G02.9, abl-1, rsd-3, idh-2, tbb-6, M03C11.1,
nhr-96, odr-2, F08G12.1, xdh-1, 21ur-10061, egl-47, C44E12.1, K08D9.4, F48F5.6, T07A5.7, srt-42, anoh-2, mlc-7, dpf-1, alh-10, tra-1, Y43E12A.2, F13C5.1, hen-1, C33D9.3, inx-5, rml-5, K10G6.10, lgc-46, tag-180,
F25B3.4, magu-4, ZK1320.14, F08F3.1, csnk-1, ceh-44, col-53, acp-6, F27D4.6, F48C5.2, unc-108, lpr-2, K05B2.4, lpr-7, ZK418.2, nex-2, mig-2, ZK822.1, F27C1.4, acc-4, M117.3, fbxa-64, inx-12, ZK1290.10, sto-2,
ttr-59, srb-19, K11C4.2, T23C6.4, F31B12.3, srd-20, C56G2.21, sec-22, smvt-1, fah-1, T23G7.3, lec-12, hpo-36, linc-118, C17G1.5, stn-2, mek-2, F47C8.2, R07E3.7, spp-12, T15B12.1, tpst-2, unc-30, ZK669.5, F52B10.4,
Y34B4A.10, F57A8.1, C25F6.1, B0350.81, frm-5.1, T18D3.6, pgp-4, amt-3, K08E5.10, F46H5.4, ZK1320.11, M05D6.5, glb-10, ram-5, apm-1, nssp-81, unc-104, pde-6, B0403.3, MTCE.2, nssp-77, bath-39, cyp-33C1, unc-17, 21ur-7003,
T07F12.4, ptl-1, F45E10.3, cnc-7, unc-103, F46H5.2, F30A10.3, dmd-9, har-1, nra-1, nlp-57, C44E12.4, dnj-20, tba-4, best-22, amt-2, nhr-48, snx-1, Y43F8C.24, spds-1, lron-13, F08G5.11, K10C3.11, ttbk-7, frpr-9,
Y52B11A.20, C18B12.10, nfm-1, rgs-3, axl-1, F49C5.11, lin-40, Y40C5A.4, Y38A10A.2, cla-1, sru-5, npr-5, C09D8.7, peli-1, F47G4.5, cmk-1, K03C7.15, T09F5.1, F46F2.12, F55C12.10, C48B6.10, 21ur-1321, sra-20, nssp-79, cebp-1,
cdka-1, npr-17, Y43F8C.3, C15H9.9, lron-15, T05H4.15, unc-44, fbxo-11.2, B0272.4, sdz-8, lgc-56, hrpa-2, mcp-1, gem-1, F55F3.9, anr-32, BE10.7, lgc-49, zig-8, gpc-1, sup-26, F21H7.3, M04C9.4, gst-15, lips-5,
nhr-51, wac-1.1, msi-1, set-30, ZK154.1, T05E12.9, cars-2, B0353.1, myo-3, Y62H9A.14, K08F9.3, hpo-11, Y53H1A.7, F13D2.1, F52H2.1, nssp-42, C09E8.1, F53H4.4, ZK84.14, Y106G6G.2, clc-3, pat-12, pmp-3, glb-24, gpa-18,
twk-17, ebp-1, nhr-16, F45E12.6, Y92C3B.4, lmd-4, clec-136, gbb-1, 21ur-9134, rig-5, F55D12.2, snb-1, K01A6.6, xtr-1, drh-2, nrsn-1, unc-33, saeg-2, B0222.1, mdt-15, F53E10.1, nssp-17, C54E4.12, cest-19, Y54F10AR.1,
W09G12.6, pak-1, ttc-39B, dpy-21, arl-13, F38B7.3, K09D9.1, F54C1.6, C18F3.7, egl-1, ZC247.2, T01D1.5, Y102A11A.9, frpr-8, srr-6, txt-18, die-1, cpna-5, dhhc-2, F45E4.15, F37F2.2, Y37D8A.26, skn-1, gtf-2H5, cct-5,
del-8, Y43E12A.6, acy-3, BE10.6, flp-4, W02F12.2, 21ur-15622, C06E4.2, slc-25A29, nssp-49, Y66D12A.24, 21ur-13651, anoh-1, wrt-3, obr-2, vab-2, fbxa-167, cyp-33C9, ZK470.2, cutl-8, T01C8.3, F40A3.7, F09A5.2, sft-4, sra-25,
tom-1, skr-16, F58E6.13, nlp-48, lido-10, B0350.80, hpo-18, srpr-2.2, col-165, crtc-1, nhr-203, R13H7.2, F38G1.3, svh-2, rab-11.1, nhr-21, Y82E9BL.18, spp-19, scbp-2, Y43D4A.4, Y116F11A.6, K08E5.5, C01F4.7, F14F9.4, F54F12.2,
ctc-3, lin-31, Y95B8A.4, F16C3.2, Y51H4A.25, F15B9.8, ctsa-3.2, Y69E1A.5, C02B8.3, mtpn-1, aldo-1, C08G9.1, Y62H9A.13, T23E1.7, Y71G10AR.5, mca-3, glb-27, deg-1, glb-4, ZK54.3, Y53G8AL.1, C17H12.10, nhr-67, nssp-19, nhr-230,
bar-1, F02C12.2, F28E10.1, cng-3, sta-1, pugs-8, glo-2, tag-68, srx-85, gpa-10, bcl-11, K09F6.9, F27C1.13, clc-7, plc-1, ZC21.6, slc-36.5, F25G6.1, F36D4.5, ZK1236.9, ptr-1, Y38H6C.9, upp-1, F32B5.7, cah-6,
ZK675.7, B0207.2, R01H2.7, C05B10.14, F35D2.2, lin-28, R07G3.16, ntr-2, F13E6.1, ubc-1, icd-2, alr-1, K09E9.1, F31D4.8, F54F2.13, H18N23.2, C25E10.5, dgk-5, chd-3, ZK622.5, ipla-2, ZK1055.7, apa-2, Y53G8AR.9, unc-62,
itm-2, egl-13, srd-54, 21ur-333, ndfl-4, twk-40, ceh-75, K06A4.2, nlp-7, B0034.17, sphr-1, K10B3.5, C34E7.3, myrf-1, tpan-1, nhr-61, ras-2, F20A1.8, R13H4.5, rig-3, Y110A2AL.4, syd-1, F45E1.2, MTCE.8, eva-1,
F36A2.3, dnc-1, C01G12.7, F32H2.6, gst-28, fkb-3, 21ur-11824, ttr-32, mob-3, R07E5.17, unc-115, egl-6, F53H2.3, twk-13, F15G9.1, swan-2, lars-1, K02F2.5, cbp-1, tmem-145, ZC518.6, ptc-2, B0496.11, DH11.5, cylc-2,
K01G5.10, bro-1, W04D12.2, wdr-31, F32A7.8, enu-3.1, igcm-1, mxl-3, ZC518.8, pag-3, npr-42, Y43F8C.t1, nlp-35, nhr-254, nlp-16, C39F7.5, nssp-33, F17E9.14, arl-3, sulp-8, rcan-1, lmd-3, Y18D10A.3, lgc-58, fhod-1,
npr-21, C52E4.7, R07D5.2, lon-1, srg-65, vha-20, AH9.6, mek-1, elof-1, C30C11.15, ndrr-1, cgef-1, mkk-4, egl-10, F57B10.16, rhi-1, irg-1, sup-36, C15H11.16, Y66H1A.8, Y11D7A.19, fkh-9, rab-35, F29B9.1, daf-6,
wago-10, mlt-8, ZK682.7, F22E5.12, aakb-2, let-526, mrp-1, srg-41, frm-7, Y54G2A.16, C09F9.2, tct-1, nssp-85, eat-4, linc-142, tsp-6, cfz-2, F57H12.5, C54G4.5, ccr-4, txt-5, F13H6.27, C48E7.1, hgap-2, T27E4.7,
F16H9.4, F13H10.9, aco-1, Y119C1B.12, try-12, vps-32.1, jbts-14, fipr-21, aagr-4, 21ur-7043, C49G7.10, C02B10.3, 21ur-1906, F52G3.3, C45G7.4, T28D6.5, gcy-27, F20B6.4, pmk-3, mag-1, lgc-40, ncr-1, ath-1, npr-34, B0034.7,
aps-2, C45B2.2, ZK994.6, vab-19, vha-9, Y72A10A.1, F52E4.5, arrd-28, pmpl-1, mec-12, twk-10, C36B7.2, ZC132.3, nol-53, hrg-14, zyx-1, vps-50, F13H10.5, tpra-1, F46A9.1, tag-278, clp-9, Y39C12A.9, F22F7.8, sax-3,
T16A9.3, K07C10.3, ptr-25, unc-7, atgp-2, K02E11.14, K02A2.1, Y67D8B.2, C18C4.7, asd-2, nhx-8, T02G5.3, F26A10.2, C34E7.7, ztf-22, T10H9.8, jmjc-1, 21ur-3485, sng-1, R02D5.19, gst-42, pac-1, flp-27, T03E6.9, linc-9,
kdp-1, F49E10.4, C03H5.6, ZC443.2, lin-48, unc-16, 21ur-2200, T23E1.5, C31H5.5, C44C10.11, nlp-18, tat-2, ZC84.7, str-96, D1007.15, mec-19, twk-45, ubc-26, T03G11.10, T10B10.8, F44E5.4, lsy-2, hpk-1, try-13, lgc-47,
C44E12.5, elp-1, ZK1128.7, srx-82, M176.4, F16B3.4, pad-2, ttr-8, stg-1, C37H5.13, mua-6, spig-16, his-71, srh-211, flp-21, gcy-19, E03A3.5, sel-7, F56B6.7, jnk-1, srd-70, R10F2.5, cyp-35A3, cng-1, F56D2.5,
C33D9.8, T28H10.1, uig-1, ceh-62, pals-25, cyn-5, nhl-3, R07A4.2, sma-5, ZK1320.5, F57C7.4, glr-4, F16B12.4, F10E9.20, F47D12.6, nlp-6, ctc-1, lit-1, F26E4.3, ZK512.11, goa-1, bcmo-2, C23H4.6, B0250.12, nhr-183,
cest-24, R09D1.13, C54H2.4, str-268, F13A2.1, 21ur-13262, linc-55, ptr-17, ttr-7, F41E7.9, F55A11.6, aat-3, rps-7, Y55B1AR.4, clec-233, egl-43, F59G1.4, abch-1, linc-82, ztf-26, zmp-1, nhr-11, kvs-3, Y60A3A.21, F07G11.1,
dpf-2, rab-19, fmo-4, tyr-5, F56C3.4, arrd-18, srf-2, mctp-1, twf-2, npax-2, C35E7.11, C30A5.4, frm-1, glb-32, C34E7.6, ceh-37, C02F5.12, maph-1.1, C18H7.1, Y53F4B.45, F31A3.3, F28C1.3, R166.3, ogt-1, hst-3.2,
F10G7.10, cdc-42, ZC13.2, gln-1, gtnt-49, F07H5.3, cdr-2, ZK813.6, nhr-134, cit-1.2, hot-1, C33D9.13, C03E10.3, C14H10.2, snf-3, adah-1, ceh-20, abts-1, C05D11.13, D2007.2, F41B4.3, ptr-21, C07A9.9, dpy-23, lin-14,
ZK856.14, che-7, nssp-78, F35A5.8, ifa-3, glb-19, B0399.t9, klp-20, sma-3, nhr-103, dop-5, C26C6.4, C10C6.12, C16E9.2, 21ur-13576, tni-1, nhr-17, T10B5.4, F40F9.10, bath-38, T14B1.1, cuc-1, pqn-41, toe-4, Y46G5A.18,
ptr-9, let-60, T23F11.4, F41C3.11, wdr-60, vha-15, gcy-22, B0399.t6, T05C1.2, H05C05.4, C33A12.4, ncs-2, F54D8.8, T11F9.10, F39C12.1, trpa-1, C30A5.10, R11F4.2, flp-7, C34C12.6, M01H9.4, ZK742.6, C51E3.6, mca-2, vha-14,
frpr-12, nhr-283, T26E3.10, F43C1.7, pamn-1, Y37F4.15, T23F2.5, flp-15, F53C3.6, sre-44, gpb-2, Y37E11B.7, fkb-7, hsp-70, E01G6.1, atp-6, F08G12.3, R144.11, R106.7, srd-39, K03C7.7, F18A11.5, unc-63, E02H9.6, unc-36,
max-1, F10D11.6, zip-10, F38B6.8, dex-1, dpy-17, gst-11, pugs-1, F57B7.2, C04H5.1, txt-2, R03H4.8, D1007.3, gly-4, nhr-91, gogo-1, lea-1, hlh-33, elt-3, klp-17, cccp-1, BE10.4, W04G3.5, nhr-128, K09F6.13,
fbxb-69, gei-8, rpl-24, cnnm-1, avr-14, hsb-1, bus-28, unc-18, enu-3.5, R05G6.1, linc-90, fbxc-6, clc-2, W02A2.9, K11H12.4, F20A1.2, R10F2.4, tent-5, Y97E10AR.2, B0250.18, ssu-2, F38B7.11, oig-1, 2L52.1, ttr-39,
rpa-4, cyp-33C11, C04A11.1, dhs-27, gldi-9, 21ur-11607, K11D5.2, ZK909.6, dep-1, unc-6, W07B8.4, Y41E3.6, C02F4.12, F40H6.8, F37C4.5, H16D19.5, ell-1, aexr-2, ceh-48, Y41E3.8, H10E21.5, anr-54, nlp-15, 21ur-4409, chtb-1,
rml-4, gcy-28, cutl-15, paf-2, pef-1, gbh-2, ncs-5, F58B4.6, T28D9.1, npr-2, nekl-3, F32A5.8, F48E3.9, gid-2, arrd-26, npr-43, sru-27, crh-2, srd-3, K10D3.10, fndc-1, T22C8.1, Y37H9A.5, dat-1, T24D5.2,
K11H12.7, Y71F9AL.10, dmsr-5, dapk-1, W06F12.2, deg-3, nhr-180, slc-17.5, F13H6.5, sssh-1, aex-5, lad-2, F28E10.7, ocr-3, rrf-2, col-55, tbc-14, C37C3.2, spv-1, cky-1, T20B6.2, egl-30, ND5, cdh-12, unk-1,
clc-9, klp-4, C49F8.12, ZK1055.6, wrt-6, T18H9.9, R10E12.10, F58F9.1, cutl-22, plpp-1.1, T12A7.2, unc-23, acp-2, istr-1, T28D6.4, W03G1.5, ral-1, T04A8.18, Y51H4A.1, ztf-14, efhd-1, madf-1, fkh-10, B0024.3, egl-23,
C29F9.6, ins-26, Y97E10C.1, C35E7.4, C05G5.3, glb-22, nssp-15, anr-34, T08D2.11, F01D5.6, glb-13, Y67H2A.9, F48C11.5, Y54G11A.4, sms-3, mab-5, ZK1010.10, F16F9.1, F14F11.4, egl-8, F21C10.13, Y38H6C.16, gpb-1, nhx-4, let-70,
cutl-24, W01A8.7, cpx-2, pnc-1, nhr-52, linc-101, R05C11.4, F36G3.1, mgl-2, F54F12.1, nhr-64, ttr-54, F19B10.4, T10D4.6, cpx-1, col-61, C51E3.11, tre-2, rpl-8, ncs-7, txbp-3, mir-789.1, lrk-1, zfp-1, src-1,
H10D18.1, glb-6, egl-2, W03G11.8, nlp-81, F16B3.3, Y45F10C.1, mltn-9, cri-1, C48B4.13, K09C4.10, ZK742.4, F31D4.2, nlp-20, moag-4, unc-79, Y57A10B.9, B0495.15, nhr-105, ctdh-1, nhr-85, B0034.1, C33B4.5, 21ur-9220, pde-1,
tns-1, T24D5.1, B0391.8, E04F6.10, nsy-7, W05E10.5, odr-3, str-102, npr-10, C32A3.6, nssp-38, C48B4.3, T24E12.11, gmeb-2, F55D10.4, Y57A10C.9, rei-2, tmem-132, K08E7.6, glb-7, xpo-1, W04D12.1, cest-27, tank-1, C31E10.6,
T01C8.2, R01E6.15, Y82E9BR.14, H03A11.2, F59H6.3, F13H8.6, cki-1, sma-9, C14A11.5, srz-28, his-72, dhs-21, Y41C4A.8, bgnt-1.1, hex-5, Y47A7.2, nssp-83, tass-1, ND4, rps-27, fbxa-150, W05H12.2, C34B4.4, allo-1, pqn-53

Structure: sensory neuron
neuron that senses external stimuli and transduce them to signals internal to the organism.
Identifier: WBbt:0005759
Parent terms: is a neuron
Child terms with annotated genes: HO neuron (357); CEM (351); URY (260); PC neuron (7); spicule neuron (23); chemosensory neuron (4521); thermosensory neuron (3801); odorsensory neuron (1971); ray neuron (406); carbon dioxide sensory neuron (5181); mechanosensory neuron (6185); oxygen sensory neuron (1522); osmosensory neuron (923); nociceptor neuron (923); PHC (416)
